# stratum spinosum

Organism: Homo sapiens
Source: Harmonizome dataset TISSUES Text-mining Tissue Protein Expression Evidence Scores
Set type: tissue
Association: protein-tissue associations from automated text-mining of biomedical literature
Measurement: association by text-mining

The layers of prickle cells over the layer of the stratum germinativum capable of undergoing mitosis. (BRENDA Tissue and Enzyme Source Ontology, BTO_0000435)

Genes (1445):
IVL, FLG, LORICRIN, KRT10, DSG3, DSG1, KRT1, KRT14, IL1A, COL17A1, TP53, TGM1, KRT16, FGF7, ICAM1, CD207, TNF, CDH1, COL7A1, TGFB1, CD4, S100A7, IL1B, DSP, FN1,
EGFR, TRPV3, CASP14, MMP1, CSF2, JUN, CCL27, CCL17, CD86, ABCA12, MMP9, TYR, KRT5, KRT17, CXCL8, PPL, TSLP, DEFB4A, VDR, AKT1, CAMP, CD1A, IL6, JUP, CXCL1,
CXCL10, S100A8, DSC1, HBEGF, CCL20, S100A9, CCL2, HRAS, CDKN1A, KRT15, TLR2, CASP3, PCNA, CDSN, CD68, FERMT1, DNAH8, KLK7, ITGA6, F2RL1, BNC1, CD40, CD83, KLK5, LAMB3,
MMP2, MC1R, SFN, AREG, KRT13, CDKN2A, SPINK5, CD34, PKP1, FOS, CD44, IL31, CD1C, CD80, STAT3, PTGS2, DSC3, SPRR1B, KRT9, CRABP2, AQP3, FGF2, CCND1, LAMC2, DEFB103B,
DSC2, IL10, FASLG, TLR4, FGFR2, PLG, PLAU, CSTA, LAMA3, DST, LAMP3, CCR6, KRT6A, FOSL1, TMC8, KRT2, TERT, CCL22, TLR3, RNASE7, TGFB2, ITGB4, BAX, DEFB103A, CXCR2,
PPARD, CD209, PTHLH, SMAD2, CASP8, XPC, CCR7, GJA1, AHR, NOTCH1, KRTDAP, STAT1, KRT81, DNTT, CARD17P, LGALS7B, CCL5, CYP27B1, KITLG, NGF, HLA-B, CDK4, ATP2A2, HCAR2, EVPL,
CD36, PLAAT4, OAT, HMOX1, SRC, ITGAM, RAC1, TIMP1, S100A11, RAC3, MMP3, MITF, CCL13, SPRR2A, ITGA3, TGM3, KRT4, CXCL9, DMKN, ZNF750, IGF1, CCR5, IL4, NFKBIA, NPS,
SCARB2, RB1, SMAD4, RBP2, TNC, DSG2, CDK2, TRPV1, HAS3, ODC1, KRT86, PARP1, CAT, MMP28, MAPK14, THY1, CD58, JUND, VEGFA, FLG2, CXCL11, BCL2L1, IL1RN, LAMB2, IL18,
SLURP1, CD79A, CYP1A1, MMP10, CD1B, GLB1, TAC1, SCARB1, ATP2C1, DNASE1L2, HLA-C, HAS2, RARS1, CCL3, SELE, CD276, SDC1, TRPV4, FCER2, SPRR3, ITGAL, JUNB, SMAD3, FGF1, TYRP1,
ITGB1, ADSL, IL2, UBE3A, GJB3, CXCR3, PPARG, SKI, ANXA5, SOD2, NFX1, LYZ, GLI1, PRF1, S100A2, KLF4, MMP19, POMC, MPO, MKI67, TNFSF10, MMP14, KRT8, GLI2, GADD45A,
TCHH, MAPK8, GJB2, LYNX1, S100A7A, KLK6, CASP9, SEBOX, CD40LG, FOXN1, RDH16, CALML5, HGF, CLDN1, VCAM1, SCEL, MIR203A, NID1, MLANA, ICAM3, KRTAP11-1, LY75, SMAD7, CLEC6A, OR2AT4,
PPARA, PADI1, TNFRSF1A, MTOR, ZHX2, TGM5, TFAP2A, NIPAL4, AAGAB, TMC6, SPINK9, CLDN7, BMI1, LCE3C, IL20RA, TGFBR2, CCHCR1, PI3, IL20RB, VCL, MDM2, TLR7, GZMB, PTEN, FGF10,
MYO5A, TIMP2, ITGAX, INS, PRDX5, HRNR, MYD88, KRT6B, ELANE, STYK1, RPTN, CYP1B1, IFNA1, AATF, MLPH, TFRC, XPA, MAPK3, TLR1, SERPINB2, HSPA4, MED1, PMEL, TLR5, TRPA1,
KRT7, PLCG1, GRHL3, SPG7, CLIC4, POU2F3, CALCA, RELA, EREG, ANXA9, TGFB3, CCL19, MAP2K3, MED4, IL17A, CCNB1, HLA-DRB1, ILK, SERPINB13, CXCL2, JAK2, CALM3, CALM2, MMP13, CALM1,
KEAP1, LCE3A, DEFB1, MRC1, PTAFR, KRT72, OCLN, ST14, CTNND1, LGALS3, CCL21, GJB5, TLR9, RARG, CDC42, IL22, IKBKG, KPRP, CDK6, BIRC5, TRPV2, TP63, KRT18, CTNNB1, ITGAE,
SERPINB1, YY1, H2AX, HLA-E, CDH2, KAZN, KRT19, TOM1L1, DES, TNFRSF1B, KLK8, LEF1, IL36R, LCE3B, IL2RA, SP1, CXCL5, GSTA1, LGALS7, ALB, MYC, TJP1, EDN1, CD109, GSTA4,
MET, EPN3, UGCG, ATM, IL22RA1, ALOX12B, SDR16C5, MICA, B2M, DECR1, DCT, GSTA3, CD200, HSPD1, STAT6, GPX1, IRF1, IFNK, GSTA2, SLPI, ERBB2, E2F4, CARD14, CDKN1B, ESF1,
NECTIN1, PTCH1, SIK1, ADAM17, GNLY, FBN1, CDK2AP1, TRIM21, IL34, CLDN4, MED10, ALPG, BCL2, ALPL, ALPP, ALOXE3, TXN, MMP12, FGFBP1, FSCN1, FLII, BNC2, HMGB1, NFE2L2, POLI,
RAB27A, LOX, RELB, PTH, NGFR, IL17C, MMP7, DSG4, MCUB, CCR2, ID1, GPX4, PTPN11, CRNN, HBD, FOSB, IL7, GPX5, CLEC4C, ELMO2, KRT20, IGFL1, SHH, WDR48, MIF,
ID2, PLEC, CASR, ANXA2, SLC27A4, RXRA, ECPAS, HECA, PPIG, IL19, CDK1, THBD, FADD, FYN, SOCS3, CCL26, HRH4, CD1D, HIF1A, CYP26A1, AIM2, CXCR1, NR3C1, RPS6KA5, TIMP3,
LRIG1, DDB2, HBA1, OSMR, CCN2, HLA-A, LYPD5, THBS1, IL23A, GJB6, SPINK6, HBA2, BMP4, ELF3, E2F5, CRYZ, SPTLC2, CMA1, KLF5, ANGPTL4, FLT3, PRKCH, HOXC13, TLR6, NF1,
PTPRD, IL1R1, CHRNA4, ANXA8L1, LONP1, PAH, CAV1, RHBDL2, RIPK1, HACL2, FURIN, KNG1, A2ML1, TMEM45A, IL3, IFNL1, FOXP3, CREB1, PLD2, ANXA1, SHARPIN, PDCD4, MST1, PRKD1, KRT3,
TRPM8, LGALS1, CHUK, S100A12, PTPN12, ITGB2, IL13, CCL11, IGFBP3, SIRT1, SERPINE1, GAPDH, VNN3P, PDGFB, RBP1, FERMT2, PTPRC, CXCL12, CHEK1, PADI3, FABP5, P2RY2, FCER1A, APOBEC3A, RNASEH2A,
B3GAT1, MX1, CLEC7A, IKBKB, MBTPS1, NELFCD, E2F6, PTPRK, CTRL, LCN2, OVOL1, ITGA5, CRHR1, ESR1, GOT2, CRAMP1, FSCN3, CYP24A1, NEXN, ELAVL1, CCNE2, TGFBR1, IGF1R, CCL18, TF,
IFNB1, HBB, S100A6, FSCN2, CTSS, PLA2G1B, PXN, SNRNP70, CISH, PKP3, PTGS1, SOCS1, MIR31, PSIP1, ANKK1, CADM1, CDH13, RDH11, DKK1, HOPX, EXPH5, FA2H, CDC25C, HLA-DRA, ITGA4,
AR, IRF3, ADAM10, BTN2A1, SSH1, ELF5, CYB561, MAP3K7, CD151, RBPJ, GCLC, TRAIP, TXNRD3, DDIT3, RALA, CCR10, FST, PRKN, NES, CD7, CNN2, IGFLR1, CTSD, ITGB6, CCL4,
CCL8, PYCR1, PCBD1, ALOX15B, CYP2S1, EPC2, HHAT, RARRES2, CALML3, ATF3, RASGRP1, SPP1, ACTG1, HDAC1, FABP4, ACTB, STS, MAPK11, CA9, TIA1, CSN1S1, IL33, MICOS13, IRF6, ECM1,
MAML1, HAS1, MECOM, SERPINB3, F2R, DCD, IL1R2, ITGB7, SPRR2D, LCE5A, RIGI, CLEC2A, MMP8, ACP3, PLAT, GPR135, ODF1, ABCG2, AP1S3, HSP90AA1, HDAC9, JAG1, RMDN3, FRAS1, NOX1,
KLF10, RO60, EPGN, AKR1C2, ACER1, CTSB, BLMH, EPCAM, ERBB3, DNASE1, RHOB, CCN3, MME, MPDZ, VCAN, TSPO, CD69, RAB12, EDNRB, BIRC2, SIRT3, CRH, ELOVL6, NLRP3, CXCL3,
CCR8, TGM2, TFDP1, MAPK9, CD163, ITGB8, PTGDS, CD46, GDF6, CTSL, CDK2AP2, CCR3, VIP, KLHL20, REL, NCAM1, ETS1, SDC4, IL17RA, PERP, CSF1R, P2RX7, HNF4A, OSM, ITGA2,
IL15, CEBPB, GJB4, MALL, NOS3, MCAM, GCLM, KRT27, WIF1, DCN, DEGS2, RNGTT, SERPINB4, DNM2, LGALS8, NAA80, EGR1, GSN, CYFIP2, PTGER4, TIAM1, HELLS, LCE3D, NFAT5, RASA1,
BMP6, TMTC3, PTK6, FCER1G, KRAS, NUMA1, CTSE, SDC2, H2AC20, H2AC18, H2AC19, CRLF2, IFI16, ERBB4, NFIC, NFIX, CIT, HOXC10, HRH1, MAP2K6, DLG1, COL1A2, E2F7, FLT1, CLEC4A,
IL26, CTSV, NOG, RPS6KB1, ADAM9, BCL11B, SNAI2, AHNAK, NTRK1, TNFRSF21, PLET1, GSK3B, ICAM2, ADRB2, NQO1, FGFR3, ADM, PGGT1B, XIAP, HSPG2, CD74, CNR1, GRHL2, TAFA4, GBA1,
NOS2, ZYX, AP2B1, NANOG, ANK1, SMNDC1, HSD17B1P1, FTL, LHX2, JAK1, PADI2, ARNT, SPRR4, SRRM1, CD19, PLPP7, SELL, RAP2B, RAB1B, TRIM32, CARMIL2, MGST2, SAR1A, ZNF254, SGK3,
ARF3, HCAR1, E2F3, ESR2, LAP3, SERPINB6, FUT4, CDC45, RIPK3, MKNK1, TNFSF12, CDKN2B, SOX2, IRF2, ALDH4A1, BCAM, HPX, CSNK2A1, GSTP1, YWHAB, SDF4, ASB6, TEP1, IL24, LMNA,
NTF3, KRT12, CXCL6, POFUT1, ANGPTL6, SPRR1A, TRPC1, IDO1, WNT5A, IL13RA1, CASP10, IL16, KLRG2, CLEC2L, DLL1, C3, DNAJC4, GSS, CD59, PHLDB2, LTA, ROCK1P1, HPSE, ADGRF4, CTLA4,
ZFYVE9, USF1, CTTN, TEK, TLR8, FOXM1, NAT1, TRADD, FTH1, NOD2, SPINT1, KLK12, IGF2, IFNG, INSR, CDC25A, LYPD2, HLA-G, NIPBL, C5AR1, MATN2, ADCY2, HYAL2, ALDH1A3, PLAUR,
IL18BP, PTPN3, MPZL3, ORAI1, OPRPN, KLK14, IFNE, SMPD1, PPP1R13L, TLR10, HLA-DRB4, GATA3, CCL7, TYK2, HOXC8, KDM6B, LY6D, LMNB1, CREBBP, RPL18A, SOSTDC1, TSC22D1, LAMP1, AFDN, HNRNPAB,
LOC102724852, TREX2, CD63, CUX1, H3-7, ERCC1, TRIM16, FCGR1A, DEFB127, BIRC3, TXNDC9, IPO13, F9, PIP, H3-3B, H3-3A, LEP, MMP26, MREG, LGI3, SPI1, HAX1, CES1, BMP1, HAVCR1,
AGER, KRT77, IL4R, PRDX2, PTGDR2, TRPM1, ROCK1, SUPV3L1, PROCR, AIFM1, UBE2M, CXCL16, INHBA, GCHFR, F8, PIAS4, BCL7B, RTKN2, GPR143, CSK, KRT33A, AKR1C3, PAK1, NUCLEOLIN, NTF4,
EPN1, NOTCH2NLA, DEK, ERCC2, BSG, EDNRA, CD274, TACR1, NOTCH2, APAF1, FLOT2, NR1H3, ZMYND8, IGFBP5, GFAP, HSPA1A, CGN, MGAM, SP2, PDCD1LG2, SOD3, SELP, CALR, RAP1GAP, RCC1,
TMSB4X, NDUFB7, BTC, PCLAF, PHYH, TNFSF4, HS2ST1, PILRB, MNX1, EPB41, H2AC6, CARM1, CDKN1C, GRB2, OPRM1, TRIM29, NIBAN2, SDCBP2, DUOX1, SLC2A1, BHLHE41, PLPP3, KAT5, EDAR, NCOR1,
MIR146A, CERS3, CDC20, IL5, TYRO3, SASH1, SMO, MIB1, DNMT1, TNFSF18, DIABLO, CHKA, HOXB7, CERS1, IL36B, ATN1, COASY, IFITM2, GC, DHRS9, PRDM10, SLC30A1, NRBF2, HSPA6, MAU2,
FGFR1, CST6, ALDH3A2, TIRAP, WDR76, CCL28, CD22, EIF4EBP1, HSPA1B, FASN, MNT, LTF, CCND2, PSORS1C2, ITGAV, IFNA8, NR1H2, MAP3K8, SOX9, CD9, UTF1, ADSS2, CCL1, SYVN1, LMNB2,
LGALS4, CPSF4, NFE2L1, OGG1, PTGES, AK7, CSF3, CXCL14, YAP1, CD5, DLX3, HLA-DMA, MSRB2, KLK1, CLASP2, MMP21, SSH3, PTPA, GGCT, RHBDF2, EIF4A2, PNRC1, CDCA5, MGST1, SIPA1L1,
NFIB, TUBA1A, KRT37, FREM1, PDPN, LYPD3, TFAM, SPRR2B, ANPEP, RABGGTA, S100A3, TYMP, NFKB1, CEP55, MMP25, MPDU1, MOB1B, MIR184, CARS1, ATRAID, PTPN1, CD33, KRT79, ID3, ANXA4,
RGMA, SPARC, CYP2U1, SUGCT, CDH3, CR1, FBL, RASSF9, TBX3, LPP, S100A4, MIR21, FCGR3A, ATP13A3, DNMT3B, PHLDA1, MC2R, FBLL1, BLOC1S3, HLA-DQB2, MED21, NUB1, NID2, ABCC1, MXI1,
YES1, ANO9, OCA2, ATR, AKR1C1, CBLC, CASP5, OAS2, CD55, KLRK1, KAT2B, MYBL2, MARK3, UBN1, MT2A, ALCAM, KLF16, CADM2, TRAPPC8, IRAG1, SMOC1, SMOC2, DDX60, PSMD14, MTFP1,
ALDH3A1, MIR107, NDUFA13, RPL10AP3, TFDP3, CLEC4E, ENDOG, POLR1A, HYAL3, ARHGEF16, MAP3K1, CYP4F11, CINP, CYP4F8, GLIS1, KCNK9, UBA2, USP15, PSME4, MIR145, RAB37, EXTL2, WDR62, SAE1, RGPD1,
P2RY11, PPAN-P2RY11, BPIFB2, ASTL, RPS6KA2, RAD54B, NFE2, MAGOH, ERO1A, ARHGEF7, MATN4, TNFRSF17, RPL10A, F8A1, F8A2, SLC25A3, CSF2RB, ACIN1, TNFRSF18, ACSL1, FOXN3, ERF, MAGOHB, MIR363, STRAP,
GSR, CAPZB, TOP1, ALDOA, BAG1, HPGD, GLCE, PLIN2, PIK3R3, CCL24, DHODH, NR4A2, ACSL5, PPM1A, SORBS2, PCYT1B, PDE4C, HTN1, DNMT3A, IFI44, P2RY6, TNFSF13, RAPGEF1, GJC3, RANGAP1,
HBP1, SULT1E1, KRT31, CERT1, XYLT2, SIVA1, MAL2, HSF1, ACO1, CLK1, PRDX1, HMGCR, CAPN2, XRCC6, CD70, E2F1, SUMO3, AQP2, CTSH, FAAH, GREM2, SUMO2, NPM1, TMEM123, CSTB,
CACNB3, ACKR3, KDM5D, DPT, CSF1, CLEC10A, IGKC, PROS1, LHB, IPO8, RANBP2, PDCD11, OSTC, CAST, CDK5, HRK, SBK1, FCGR2A, ACO2, ITGAD, MAGEB2, CLEC3A, APLF, IER2, SIRPA,
IRF4, CYP26C1, RUNX3, LOXL2, LCT, CLEC2B, PDGFRB, ARAP2, ENO2, PDE4DIP, CD47, UGT1A3, ZNF83, IRF8, TRAC, NOL9, CLTA, DCAF7, ADCYAP1, UGT1A7, AGO2, HAVCR2, UGT1A10, UGT1A8, UGT1A5,
UGT1A4, COL3A1, SLC35G5, GAB1, PNPO, TRAF1, MAGEC1, ABCA7, RAB13, SLC24A4, C1QTNF12, UGT1A9, PLCH2, MIR212, STIL, DBP, HERC2, ECI1, SENP1, HP, SYPL1, IFNL2, SPTLC1, ZNF217, PTK2,
HOXA5, NFKBIE, ZNF32, TCHHL1, HNRNPD, NOXA1, HPR, CANX, CD101, ATP2C2, RND3, IRF7, PLXNC1, CIB1, PIAS2, FGF22, UNG, CD8B, SYNPR, EPHA2, CST2, STRA6, STK40, TP73, GCH1,
WNT10B, CYP4F3, TRPC4, PKN1, USP12, LTA4H, PLA2G10, MIR197, ARHGAP29, PGF, H1-2, NRAS, PTPN13, MIRLET7C, NFE2L3, F3, ASIP, AP1AR, DCTN1, FKBP7, RCHY1, FKBP9, GJA4, MAP3K5, FMOD,
S100A10, HMGA2, LUM, PPIF, MUC17, PPP1R10, CLEC4G, TNFRSF13B, GAS2, DUSP4, AMN1, EFNA3, GRHL1, VDAC2, TMPRSS11E, PWP1, HSPA8, TNFRSF10D, PLK4, EPS8
